Medially deviated second toe
Homo sapiens, Human Phenotype Ontology gene annotations

Medial deviation of the second toe.

Identifier: HP:0008096
Parent terms: is a Deviation of the 2nd toe

Genes with this phenotype in their diseases (3):
- BMP2 (bone morphogenetic protein 2): brachydactyly type A2 (OMIM:112600)
- BMPR1B (bone morphogenetic protein receptor type 1B): brachydactyly type A2 (OMIM:112600)
- GDF5 (growth differentiation factor 5): brachydactyly type A2 (OMIM:112600)
